chromosome, centromeric core domain
Aspergillus nidulans FGSC A4, Gene Ontology annotations

The innermost portion of the centromeric region of a chromosome, encompassing the core region of a chromosome centromere and the proteins that bind to it.

Identifier: GO:0034506
Synonyms: chromosome, centromeric core region
Parent terms: is a chromosomal region; part of chromosome, centromeric region
Child terms with annotated genes: CENP-A containing chromatin (4)
Aspect: cellular component
Evidence codes: IBA biological aspect of ancestor

Genes annotated directly (2):
- ANIA_07048 (putative chromosome segregation protein (Pcs1)): is active in, IBA
- ANIA_05735 (uncharacterized protein): is active in, IBA

Further genes annotated to more specific terms (4):
ANIA_04265, ANIA_06554, ANIA_05881, hhtA
